Structure: AWBR
Species: Caenorhabditis elegans
Database: Alliance of Genome Resources curated wild-type expression
Description: Amphid wing cells, neurons having ciliated sheet-like sensory endings closely associated with amphid sheath
Identifier: WBbt:0003828
Parent terms: is a lateral ganglion right neuron; is a AWB; is a head neuron; part of amphid right sensillum

Genes expressed here (111):
- aho-3 (Alpha/beta hydrolase domain-containing protein aho-3): (Nematoda Life Stage, in situ reporter) PMID:22512337
- arcp-1 (ANK_REP_REGION domain-containing protein): (Nematoda Life Stage, in situ reporter) PMID:31757604
- arr-1 (Beta-arrestin arr-1): (Nematoda Life Stage, in situ reporter) PMID:15878875
- arrd-4 (Arrestin C-terminal-like domain-containing protein): (Nematoda Life Stage, in situ reporter) PMID:33378642; (Nematoda Life Stage, in situ reporter) PMID:15693946
- C33A12.4 (TFIP11): (Nematoda Life Stage, in situ reporter) PMID:15693946
- cank-26 (Cilia- and flagella-associated protein 157): (Nematoda Life Stage, in situ reporter) PMID:15693946
- ceh-100 (Homeobox domain-containing protein): (L4 larva Ce, expression assay) PMID:32814896
- ceh-18 (Homeobox protein ceh-18;POU domain protein): (L4 larva Ce, in situ reporter) PMID:32814896
- ceh-21 (Homeobox protein ceh-21): (L4 larva Ce, in situ reporter) PMID:32814896
- ceh-30 (Homeobox protein ceh-30): (L4 larva Ce, in situ reporter) PMID:32814896
- ceh-37 (Homeobox domain-containing protein;Homeobox protein ceh-37): (Nematoda Life Stage, in situ reporter) PMID:14536063; (Nematoda Life Stage, in situ reporter) PMID:15620651; 1 more
- ceh-38 (Homeobox protein ceh-38;One cut domain family member): (L4 larva Ce, in situ reporter) PMID:32814896
- ceh-39 (Homeobox protein ceh-39): (L4 larva Ce, in situ reporter) PMID:32814896
- ceh-41 (Homeobox domain-containing protein): (L4 larva Ce, in situ reporter) PMID:32814896
- ceh-44 (Homeobox protein cut-like ceh-44): (L4 larva Ce, expression assay) PMID:32814896
- ceh-48 (One cut domain family member): (L4 larva Ce, in situ reporter) PMID:32814896
- ceh-58 (Homeobox domain-containing protein): (L4 larva Ce, expression assay) PMID:32814896
- ceh-74 (Homeobox domain-containing protein): (L4 larva Ce, in situ reporter) PMID:32814896
- ceh-82 (Homeobox domain-containing protein): (L4 larva Ce, in situ reporter) PMID:32814896
- ceh-88 (Homeobox domain-containing protein): (L4 larva Ce, in situ reporter) PMID:32814896
- ceh-89 (Homeodomain-only protein): (L4 larva Ce, expression assay) PMID:32814896
- ceh-9 (Homeobox protein ceh-9): (L4 larva Ce, in situ reporter) PMID:32814896; (Nematoda Life Stage, in situ reporter) PMID:33378642
- cho-1 (High-affinity choline transporter 1): (Nematoda Life Stage, in situ reporter) PMID:33378642; (Nematoda Life Stage, in situ reporter) PMID:26705699
- cng-3 (Cyclic nucleotide-binding domain-containing protein): (Nematoda Life Stage, in situ reporter) PMID:33378642; (Nematoda Life Stage, in situ reporter) PMID:15530424; 1 more
- daf-11 (Receptor-type guanylate cyclase daf-11;guanylate cyclase): (Nematoda Life Stage, in situ reporter) PMID:10790386; (Nematoda Life Stage, in situ reporter) PMID:32193370; 1 more
- daf-25 (Dauer abnormal formation protein 25): (Nematoda Life Stage, in situ reporter) PMID:21124868
- dgk-3 (putative diacylglycerol kinase 3): (Nematoda Life Stage, in situ reporter) PMID:15620651
- dkf-1 (Serine/threonine-protein kinase dkf-1): (Nematoda Life Stage, in situ reporter) PMID:16613841
- dmd-9 (DM domain-containing protein): (L4 larva Ce, expression assay) PMID:36454093
- dsc-1 (Homeobox protein dsc-1): (Nematoda Life Stage, in situ reporter) PMID:16236771
- dyf-11 (TRAF3-interacting protein 1): (Nematoda Life Stage, in situ reporter) PMID:15693946
- egl-30 (Guanine nucleotide-binding protein subunit alpha): (Nematoda Life Stage, in situ reporter) PMID:23325232
- exc-7 (RRM domain-containing protein): (newly molted young adult hermaphrodite Ce, expression assay) PMID:32550450
- fkh-2 (Forkhead box protein fkh-2): (Nematoda Life Stage, in situ reporter) PMID:17510633
- glna-3 (Putative glutaminase 3): (Nematoda Life Stage, in situ reporter) PMID:28775361
- gpa-6 (Guanine nucleotide-binding protein alpha-6 subunit): (Nematoda Life Stage, immunohistochemistry) PMID:15342507
- gpc-1 (Guanine nucleotide-binding protein subunit gamma): (Nematoda Life Stage, in situ reporter) PMID:11867526
- hda-4 (Histone deacetylase 4): (Nematoda Life Stage, in situ reporter) PMID:17170704
- ift-81 (Intraflagellar transport protein 81 homolog): (Nematoda Life Stage, in situ reporter) PMID:17535250
- inx-19 (Innexin-19): (Nematoda Life Stage, in situ reporter) PMID:17512411; (Nematoda Life Stage, in situ reporter) PMID:23093425; 1 more
- K07C11.10 (BBSome-interacting protein 1): (Nematoda Life Stage, in situ reporter) PMID:15693946
- kap-1 (Kinesin-associated protein): (Nematoda Life Stage, in situ reporter) PMID:19924784
- kin-29 (Serine/threonine-protein kinase kin-29): (Nematoda Life Stage, in situ reporter) PMID:11832225
- kqt-3 (Potassium voltage-gated channel subfamily KQT member 1): (Nematoda Life Stage, in situ reporter) PMID:15797864
- lim-4 (LIM/homeobox protein lim-4): (Nematoda Life Stage, in situ reporter) PMID:33378642; (Nematoda Life Stage, in situ reporter) PMID:10421632; 3 more
- lin-4 (ncRNA): (Nematoda Life Stage, in situ reporter) PMID:22692424
- lin-41 (Protein lin-41): (Nematoda Life Stage, expression assay) PMID:35622497
- lst-1 (Lateral signaling target 1 protein): (Nematoda Life Stage, in situ reporter) PMID:18629017
- mec-2 (Band 7 domain-containing protein;Mechanosensory protein 2): (Nematoda Life Stage, expression assay) PMID:34875684; (Nematoda Life Stage, in situ reporter) PMID:34875684
- mef-2 (MEF2 transcription factor homolog): (Nematoda Life Stage, in situ reporter) PMID:17170704
- mir-124 (ncRNA): (Nematoda Life Stage, in situ reporter) PMID:20176573
- mks-5 (Protein fantom): (Nematoda Life Stage, in situ reporter) PMID:21689635
- myrf-1 (Myelin regulatory factor homolog 1, N-terminal): (Nematoda Life Stage, in situ reporter) PMID:21989027
- ncs-1 (Neuronal calcium sensor 1): (Nematoda Life Stage, in situ reporter) PMID:28143932; (Nematoda Life Stage, in situ reporter) PMID:11343658
- nhr-67 (Nuclear hormone receptor family member nhr-67): (Nematoda Life Stage, in situ reporter) PMID:19641012
- nlp-3 (Neuropeptide-Like Protein): (Nematoda Life Stage, in situ reporter) PMID:11717458; (Nematoda Life Stage, in situ reporter) PMID:15620651; 1 more
- nlp-9 (Neuropeptide-Like Protein): (Nematoda Life Stage, in situ reporter) PMID:11717458
- nphp-1 (Nephrocystin-1-like protein): (Nematoda Life Stage, in situ reporter) PMID:15693946
- npr-5 (G-protein coupled receptors family 1 profile domain-containing protein): (Nematoda Life Stage, in situ reporter) PMID:19356718
- odr-1 (guanylate cyclase): (Nematoda Life Stage, in situ reporter) PMID:15620651; (Nematoda Life Stage, in situ reporter) PMID:9096403; 2 more
- odr-3 (Guanine nucleotide-binding protein alpha-17 subunit): (Nematoda Life Stage, in situ reporter) PMID:9459442; (Nematoda Life Stage, in situ reporter) PMID:15620651; 3 more
- odr-4 (Odorant response abnormal protein 4): (Nematoda Life Stage, in situ reporter) PMID:9590179; (Nematoda Life Stage, in situ reporter) PMID:24603482
- odr-8 (Ufm1-specific protease): (Nematoda Life Stage, in situ reporter) PMID:24603482
- oig-8 (Ig-like domain-containing protein): (Nematoda Life Stage, in situ reporter) PMID:28578929
- osm-3 (Osmotic avoidance abnormal protein 3): (Nematoda Life Stage, in situ reporter) PMID:19924784
- osm-6 (Intraflagellar transport protein 52 C-terminal domain-containing protein): (Nematoda Life Stage, in situ reporter) PMID:9475731
- pef-1 (Serine/threonine-protein phosphatase with EF-hands pef-1): (Nematoda Life Stage, in situ reporter) PMID:11312268
- pnc-1 (nicotinamidase): (Nematoda Life Stage, in situ reporter) PMID:24753121
- ptp-3 (Tyrosine-protein phosphatase Lar-like;protein-tyrosine-phosphatase): (Nematoda Life Stage, in situ reporter) PMID:30117807
- rdl-1 (Rentinal Degeneration 3-Like): (Nematoda Life Stage, in situ reporter) PMID:29282322
- rgs-3 (RGS domain-containing protein;Regulator of G-protein signaling rgs-3): (Nematoda Life Stage, in situ reporter) PMID:17196529
- selt-1.1 (Thioredoxin reductase-like selenoprotein T homolog selt-1.1): (all stages Ce, in situ reporter) PMID:28347729
- selt-1.2 (Thioredoxin reductase-like selenoprotein T homolog selt-1.2): (Nematoda Life Stage, in situ reporter) PMID:28347729
- ser-5 (G-protein coupled receptors family 1 profile domain-containing protein): (Nematoda Life Stage, in situ reporter) PMID:19193891
- ser-6 (G-protein coupled receptors family 1 profile domain-containing protein): (Nematoda Life Stage, in situ reporter) PMID:22124329
- sox-2 (HMG box domain-containing protein;Transcription factor sox-2): (Nematoda Life Stage, in situ reporter) PMID:26341465; (Nematoda Life Stage, RNA in situ) PMID:26153233
- spp-9 (Saposin B-type domain-containing protein): (adult Ce, in situ reporter) PMID:32770079; (larva Ce, in situ reporter) PMID:32770079
- sprr-2 (Sex peptide receptor-related protein 2): (Nematoda Life Stage, in situ reporter) PMID:30779740
- sra-23 (Serpentine receptor class alpha-23): (Nematoda Life Stage, in situ reporter) PMID:29293491
- srab-1 (G_PROTEIN_RECEP_F1_2 domain-containing protein): (Nematoda Life Stage, in situ reporter) PMID:15618405
- srab-16 (Serpentine Receptor, class AB (Class A-like);Transposase): (Nematoda Life Stage, in situ reporter) PMID:24646679; (Nematoda Life Stage, in situ reporter) PMID:19924784
- srab-24 (G_PROTEIN_RECEP_F1_2 domain-containing protein): (Nematoda Life Stage, in situ reporter) PMID:19924784
- srab-4 (Serpentine Receptor, class AB (Class A-like)): (Nematoda Life Stage, in situ reporter) PMID:15618405
- srb-13 (Serpentine receptor class beta-13): (Nematoda Life Stage, in situ reporter) PMID:28662030
- srb-16 (Serpentine receptor class beta-16): (Nematoda Life Stage, in situ reporter) PMID:28662030
- srd-11 (G-protein coupled receptors family 1 profile domain-containing protein;Serpentine Receptor, class D (delta)): (Nematoda Life Stage, in situ reporter) PMID:29293491
- srd-23 (Serpentine Receptor, class D (Delta)): (Nematoda Life Stage, in situ reporter) PMID:15620651; (Nematoda Life Stage, in situ reporter) PMID:24646679
- sre-43 (Serpentine Receptor, class E (Epsilon)): (Nematoda Life Stage, in situ reporter) PMID:29293491
- srh-211 (G protein-coupled receptor;Serpentine Receptor, class H): (Nematoda Life Stage, in situ reporter) PMID:29293491
- srsx-3 (G-protein coupled receptors family 1 profile domain-containing protein): (Nematoda Life Stage, in situ reporter) PMID:33378642; (Nematoda Life Stage, in situ reporter) PMID:24646679; 2 more
- sru-38 (Serpentine Receptor, class T): (Nematoda Life Stage, in situ reporter) PMID:15620651; (Nematoda Life Stage, in situ reporter) PMID:24646679
- srv-5 (Serpentine receptor class gamma): (Nematoda Life Stage, in situ reporter) PMID:29293491
- srx-14 (7TM GPCR serpentine receptor class x (Srx) domain-containing protein): (Nematoda Life Stage, in situ reporter) PMID:29293491
- srxa-1 (G_PROTEIN_RECEP_F1_2 domain-containing protein): (Nematoda Life Stage, in situ reporter) PMID:29293491
- str-1 (Seven TM Receptor): (Nematoda Life Stage, in situ reporter) PMID:9346234; (Nematoda Life Stage, in situ reporter) PMID:17314406; 1 more
- str-163 (Serpentine receptor class r-10): (Nematoda Life Stage, in situ reporter) PMID:24646679; (Nematoda Life Stage, expression assay) PMID:19924784
- str-220 (Serpentine receptor class r-10): (Nematoda Life Stage, in situ reporter) PMID:15620651
- str-44 (Seven TM Receptor): (Nematoda Life Stage, in situ reporter) PMID:24646679; (Nematoda Life Stage, expression assay) PMID:19924784
- tax-2 (Cyclic nucleotide-binding domain-containing protein): (Nematoda Life Stage, in situ reporter) PMID:33378642; (Nematoda Life Stage, in situ reporter) PMID:8893026
- tax-4 (Cyclic nucleotide-gated channel): (Nematoda Life Stage, in situ reporter) PMID:8893027
- tbb-4 (Tubulin beta-4 chain): (Nematoda Life Stage, in situ reporter) PMID:20421600
- tbx-2 (T-box protein 2): (Nematoda Life Stage, immunohistochemistry) PMID:14750151
- trpa-1 (Ion transport domain-containing protein;Transient receptor potential cation channel subfamily A member 1 homolog): (Nematoda Life Stage, in situ reporter) PMID:17450139
- ttx-7 (Inositol monophosphatase ttx-7): (Nematoda Life Stage, in situ reporter) PMID:17158747
- tub-1 (Tubby protein homolog 1): (Nematoda Life Stage, in situ reporter) PMID:16054097
- unc-17 (Vesicular acetylcholine transporter unc-17): (Nematoda Life Stage, in situ reporter) PMID:26705699; (Nematoda Life Stage, in situ reporter) PMID:33378642
- unc-8 (Degenerin unc-8): (Nematoda Life Stage, in situ reporter) PMID:33378642
- unc-9 (Innexin;Innexin unc-9): (Nematoda Life Stage, in situ reporter) PMID:19621339
- wrk-1 (Ig-like domain-containing protein): (Nematoda Life Stage, in situ reporter) PMID:19341471
- Y55D5A.1 (Mediator complex subunit 8): (Nematoda Life Stage, in situ reporter) PMID:15693946
- zfh-2 (Zinc Finger and Homeobox;Zinc finger homeobox protein 4;Zinc finger protein): (L4 larva Ce, expression assay) PMID:32814896
